GO term: tryptophan transport
Species: Escherichia coli K-12
Database: Gene Ontology annotations
Description: The directed movement of tryptophan, 2-amino-3-(1H-indol-3-yl)propanoic acid, into, out of or within a cell, or between cells, by means of some agent such as a transporter or pore.
Identifier: GO:0015827
Parent terms: is a amino acid transport; is a aromatic amino acid transport
Aspect: biological process
Evidence codes: IDA direct assay

Genes annotated directly (2):
- aroP (aromatic amino acid:H(+) symporter AroP): acts upstream of or within, IDA PMID:4919744
- mtr (tryptophan:H(+) symporter Mtr): involved in, IDA PMID:2061290
